X-linked nonsyndromic deafness
Homo sapiens, Rat Genome Database disease ontology annotations

A nonsyndromic deafness characterized by an X-linked inheritance mode.

Identifier: DOID:0050566
Synonyms: X-linked deafness
Parent terms: is a nonsyndromic deafness; is a X-linked monogenic disease; is a sensorineural hearing loss
Child terms with annotated genes: X-linked deafness 4 (1); X-linked deafness 2 (3); X-linked deafness 7 (1); X-linked deafness 1 (1); X-linked deafness 6 (1); X-linked deafness 5 (2)
Evidence codes: IAGP association of genotype and phenotype

Genes annotated directly (1):
- SMPX (small muscle protein X-linked): IAGP from ClinVar

Further genes annotated to more specific terms (8):
- COL4A6 (collagen type IV alpha 6 chain)
- GPRASP2 (G protein-coupled receptor associated sorting protein 2)
- PRPS1 (phosphoribosyl pyrophosphate synthetase 1)
- POU3F4 (POU class 3 homeobox 4)
- GJB6 (gap junction protein beta 6)
- RAB33A (RAB33A, member RAS oncogene family)
- GJB2 (gap junction protein beta 2)
- AIFM1 (apoptosis inducing factor mitochondria associated 1)
